Organism: Homo sapiens
Source: ChEA3, ARCHS4 co-expression library
Content: the 300 genes whose expression follows the factor's most closely across public RNA-seq samples

Co-expressed genes (300):
IFITM5, PANX3, IBSP, DMP1, ALPL, BGLAP, OLFML2B, MXRA8, AOC2, LRRC15, PTH1R, TMEM119, MDFI, CTSK, CCN4, SCARF2, COL16A1, COL10A1, COL1A1, DLX3, COL5A1, INSC, CREB3L1, TNN, MRC2,
ACP5, OMD, EMILIN1, KERA, PCOLCE, BGN, CTHRC1, COL11A2, SERPINH1, RPL31P13, MMP14, SPARC, SOST, EPYC, RCN3, UNC5B, COL11A1, COL5A2, FKBP10, COL1A2, AMBN, FNDC1, C1QTNF1, ADAMTS10, PRRX1,
ITGA10, RUFY4, P3H1, PLOD1, RUNX2, NDUFB4P10, COL24A1, COL22A1, PTK7, MMP9, KRT8P38, DLX4, HTRA3, COL13A1, CILP2, VASN, SMPD3, PHEX, MELTF, ANGPTL2, MMP13, MTND6P19, RCOR2, KAZALD1, MTCYBP8,
JAG2, CDH11, GLIS1, PLEKHG4, LUM, TNC, FGFR1, MAPRE1P3, SMAD6, CHAD, SLC8A3, FAM20C, NOTUM, C1QTNF5, COPZ2, MTCO2P18, GPC1, SHOX2, SLC9B2, PAGE2B, COL8A2, MXRA5, CSPG4, RRBP1, RGS3,
CROCCP4, ATP5PDP3, CDH15, MUSK, MTND5P7, SGMS2, TRAV15, FKBP4P8, AEBP1, TSPAN11, CD276, SDC2, APCDD1, COLEC12, ELL2P2, CGREF1, P4HB, MTND2P22, OR7E159P, SPATA19, PRRX2, SLC39A7, B4GALNT3, EIF5P2, ASPN,
BMP1, ADAMTS2, NKX1-1, CCDC3, MTND2P31, BMP8B, TP53I11, COL6A2, DPH3P2, IGHV3-63, SNAI2, OR6C5P, CLEC11A, C1QTNF3, CUL7, COL3A1, MTND6P10, JDP2, CDC42EP1, COL12A1, KIF7, SDF4, PHOSPHO1, RFLNA, TMED3,
CABYRP1, PHETA2, SATB2, YPEL5P1, COL6A1, TWIST1, MAMDC2, TNRC18P2, PDGFD, TIMP2, S100A13, GJA10, PHETA1, MATN2, SLC29A4P2, ATOH7, ISM1, SAMD11, PRSS35, ACAN, ESPNP, MTND6P2, P4HA2, ROR2, NDNF,
KIRREL1, RAB23, MMP2, OR51F3P, NKX3-2, P3H3, SPCS2P3, CERCAM, CICP3, PEX6, SERPINF1, GLMP, DIPK1C, GPR153, ID3, KIF26A, KDELR2, MTND5P19, ITGB5, SLC39A13, DAP, PYCR1, SH3PXD2A, BAMBI, ARHGEF19,
TMTC2, KDELR3, GOLGA8CP, ANTXR1, NFATC4, ASPSCR1, RAI1, WWP2, PLOD2, SH3PXD2B, GADD45B, KANK2, DUX4L28, OR4C15, LRP4, GPRC5C, SPATA31B1P, MTND5P29, EVA1B, B3GNT9, MPRIP, MTCO1P53, TRAM2, NEO1, GAPDHP53,
VWA1, TCIRG1, IQCF2, OR52B4, KRTAP5-6, AKT1, ADGRA2, SMUG1P1, SNRPGP11, SLC17A9, MEPE, TGFB1, CCNE1, ZNF358, OS9, FOXC2, MMP23B, C1QTNF6, THBS2, CHPF, RHBDL2, SLC38A10, SCARA3, MTND4P10, MAST2,
COL6A3, OR51C4P, IGLL4P, LAMB2, ANO5, MEP1AP4, OR10D3, KRT90P, OR7E106P, MMP11, ARFGAP1, ATP8B2, SIX2, TMEM214, EPHA2, EXT2, PPIB, LOXL1, VGLL4, MEF2A, CROCC, COL27A1, ARHGEF25, CDKN2C, MTND3P17,
CPZ, JTB, CYGB, DPT, MTND5P11, SLC37A2, FRMD7, PPFIBP2, MAGEA11, GJA1, APH1A, FRMD6, ANKH, SLIT3, TMEM259, FOSL2, CHPF2, PCOLCE2, RPL12P22, DAAM2, MTND4LP1, MYO1B, EPB41L2, OR2B8, ADIG

Transcription factor: SP7 (Sp7 transcription factor)
